GAD Gene-Disease Associations
Organism: Homo sapiens
Source: Harmonizome
Gene-disease associations curated from genetic association studies

## cd3 epsilon locus on chromosome 11
disease cluster belonging to disease group other (Genetic Association Database)
Genes: CD3E

## alcoholism; liver diseases, alcoholic
disease cluster belonging to disease group chemdependency (Genetic Association Database)
Genes: IL10, TNF

## carcinoma, medullary; carcinoma, papillary; thyroid neoplasms
disease cluster belonging to disease group cancer (Genetic Association Database)
Genes: BRAF, KRAS

## end-stage heart failure
disease cluster belonging to disease group cardiovascular (Genetic Association Database)
Genes: TGFB1

## atherosclerosis; lupus erythematosus, systemic; systemic lupus erythematosus
disease cluster belonging to disease group unknown (Genetic Association Database)
Genes: MBL2

## hypertension, pregnancy-induced; pre-eclampsia
disease cluster belonging to disease group cardiovascular (Genetic Association Database)
Genes: ACE, ADD1, CYP11B2, NOS3, VEGFA

## chronic renal failure; folic acid deficiency; hyperhomocysteinemia; kidney failure, chronic; vitamin b 12 deficiency
disease cluster belonging to disease group unknown (Genetic Association Database)
Genes: MTHFR

## blood coagulation disorders; eclampsia; hellp syndrome; pre-eclampsia; pregnancy complications, hematologic; thrombophilia
disease cluster belonging to disease group hematological (Genetic Association Database)
Genes: F5

## aortic valve insufficiency; aortic valve stenosis; hypertrophy, left ventricular; left ventricular hypertrophy
disease cluster belonging to disease group cardiovascular (Genetic Association Database)
Genes: ACE

## arthritis, rheumatoid; disease susceptibility; rheumatoid arthritis
disease cluster belonging to disease group immune (Genetic Association Database)
Genes: HLA-DRB1, IL10, TNF, VDR

## mental retardation; muscular dystrophy, duchenne
disease cluster belonging to disease group developmental (Genetic Association Database)
Genes: DMD

## fetal death; sudden infant death
disease cluster belonging to disease group unknown (Genetic Association Database)
Genes: SLC6A4

## angina pectoris; cardiomyopathy, hypertrophic; coronary artery vasospasm; coronary vasospasm; hypertrophic cardiomyopathy
disease cluster belonging to disease group cardiovascular (Genetic Association Database)
Genes: SGCD

## atherosclerosis, coronary; diabetes, type 2; lipids; stroke, ischemic
disease cluster belonging to disease group cardiovascular (Genetic Association Database)
Genes: APOC3, APOE, LIPC, PON1, PON2, PPP1R3A

## anemia, refractory; myelodysplastic syndromes; preleukemia; refractory anaemia -retired-
disease cluster belonging to disease group cancer (Genetic Association Database)
Genes: TGFB1, TNF

## plasma high-density lipoprotein cholesterol levels
disease cluster belonging to disease group metabolic (Genetic Association Database)
Genes: CETP

## anus diseases; inflammatory bowel diseases
disease cluster belonging to disease group immune (Genetic Association Database)
Genes: NOD2, TLR4

## cancer susceptibility
disease cluster belonging to disease group cancer (Genetic Association Database)
Genes: CYP1A1, GSTM1, GSTT1, NAT2, XK

## glycogen storage disease type v
OMIM mapping confirmed by DO. [SN]. (Human Disease Ontology, DOID_2746)
Genes: ACE, ACTN3, AMPD1, PPARGC1A, PYGM

## arthritis; hemochromatosis
disease cluster belonging to disease group unknown (Genetic Association Database)
Genes: HFE

## carcinoma, squamous cell; lymphatic metastasis; mouth neoplasms; squamous cell carcinoma
disease cluster belonging to disease group cancer (Genetic Association Database)
Genes: GSTM1, GSTT1, MTHFR

## nerve sheath neoplasms; neurofibromatosis 1
disease cluster belonging to disease group cancer (Genetic Association Database)
Genes: BRAF, KRAS, NF1

## adenocarcinoma; carcinoma, squamous cell; esophageal neoplasms; lymphatic metastasis; oesophageal neoplasm; squamous cell carcinoma
disease cluster belonging to disease group cancer (Genetic Association Database)
Genes: NAT2

## breast neoplasms; carcinoma; colorectal neoplasms
disease cluster belonging to disease group cancer (Genetic Association Database)
Genes: ERCC6

## myositis; scleroderma, systemic; systemic scleroderma
disease cluster belonging to disease group unknown (Genetic Association Database)
Genes: HLA-DQA1

## coronary disease; coronary heart disease; death, sudden; diabetes mellitus type ii; diabetes mellitus, type 2; diabetic angiopathies
disease cluster belonging to disease group cardiovascular (Genetic Association Database)
Genes: CETP

## advanced colorectal carcinoma
disease cluster belonging to disease group cancer (Genetic Association Database)
Genes: TYMS

## plasma lipid levels
disease cluster belonging to disease group metabolic (Genetic Association Database)
Genes: APOB, APOC3, APOE, LIPC, PPARA

## mild familial hypercholesterolaemia
disease cluster belonging to disease group metabolic (Genetic Association Database)
Genes: LDLR

## alpha 1-antitrypsin deficiency; liver diseases
disease cluster belonging to disease group unknown (Genetic Association Database)
Genes: SERPINA1

